# bcl10

Organism: Homo sapiens
Source: Harmonizome dataset GeneRIF Biological Term Annotations
Set type: biological term
Association: gene-biological term associations from literature-supported statements describing functions of genes
Measurement: association by literature curation

B-cell CLL/lymphoma 10. This gene was identified by its translocation in a case of mucosa-associated lymphoid tissue (MALT) lymphoma. The protein encoded by this gene contains a caspase recruitment domain (CARD), and has been shown to induce apoptosis and to activate NF-kappaB. This protein is reported to interact with other CARD domain containing proteins including CARD9, 10, 11 and 14, which are thought to function as upstream regulators in NF-kappaB signaling. This protein is found to form a complex with MALT1, a protein encoded by another gene known to be translocated in MALT lymphoma. MALT1 and this protein are thought to synergize in the activation of NF-kappaB, and the deregulation of either of them may contribute to the same pathogenetic process that leads to the malignancy. [provided by RefSeq, Jul 2008] (NCBI Entrez Gene Database, 8915)

Genes (26):
PPP3R1, MALT1, IKBKG, MIB2, CRADD, STAT5B, NFKB1, RELA, BIRC3, BCL2, PRKCZ, IRAK1, JUN, TRAF6, CXCL8, TNFAIP3, EPO, CARD10, OCRL, MAP3K14, MAP3K7, CAMK2G, CARD11, BCL10, VEGFA,
PPP3CA
